lipoprotein particle binding
Homo sapiens, Gene Ontology annotations

Binding to a lipoprotein particle. A lipoprotein particle, also known as a lipoprotein, is a clathrate complex consisting of a lipid enwrapped in a protein host without covalent binding in such a way that the complex has a hydrophilic outer surface consisting of all the protein and the polar ends of any phospholipids.

Identifier: GO:0071813
Synonyms: plasma lipoprotein particle binding
Parent terms: is a protein-lipid complex binding
Child terms with annotated genes: high-density lipoprotein particle binding (13); low-density lipoprotein particle binding (17); very-low-density lipoprotein particle binding (5); chylomicron binding (1)
Aspect: molecular function
Evidence codes: IBA biological aspect of ancestor; IDA direct assay; IEA electronic annotation; IPI physical interaction

Genes annotated directly (9):
- APOA1 (apolipoprotein A1): enables, IEA
- APOE (apolipoprotein E): enables, IEA
- CD36 (CD36 molecule (CD36 blood group)): enables, IDA PMID:9568716
- CDH13 (cadherin 13): enables, IDA PMID:11027617
- GPIHBP1 (glycosylphosphatidylinositol anchored high density lipoprotein binding protein 1): enables, IDA PMID:17997385
- LDLR (low density lipoprotein receptor): enables, IBA
- LPL (lipoprotein lipase): enables, IDA PMID:11342582
- MAPT (microtubule associated protein tau): enables, IPI with APOE PMID:7972031
- TREM2 (triggering receptor expressed on myeloid cells 2): enables, IDA (has input oxidised LDL; has input malonaldehyde; has input low-density lipoprotein) PMID:27477018

Further genes annotated to more specific terms (23):
IHH, LIPC, STAB1, MIR9-1, LRP8, STAB2, COLEC12, PLTP, SCARB1, ABCA1, THBS1, SAMD1, APOL2, MIR30C1, APOA2, APOL5, SCARF1, CRP, PCSK9, MSR1, SORL1, VLDLR, HSPD1
